# MP_ABNORMAL_CHOLANGIOCYTE_MORPHOLOGY

Organism: Mus musculus
Source: MSigDB 2026.2.Mm, Mammalian Phenotype Ontology

any structural anomaly of the epithelial cells of the bile duct that have primary cilia extending from their apical membrane into the ductal lumen; cholangiocytes are cuboidal epithelium in the small interlobular bile ducts, but become columnar and mucus secreting in larger bile ducts approaching the porta hepatis and the extrahepatic ducts

Members (6):
- Anks6 (ankyrin repeat and sterile alpha motif domain containing 6)
- Cdk5rap3 (CDK5 regulatory subunit associated protein 3)
- Dennd1a (DENN domain containing 1A)
- Jag1 (jagged 1)
- Pkd2 (polycystin 2, transient receptor potential cation channel)
- Pkhd1 (polycystic kidney and hepatic disease 1)

Exact source: MP:0012236
